GO term: negative regulation of retrograde protein transport, ER to cytosol
Species: Sus scrofa
Database: Gene Ontology annotations
Description: Any process that stops, prevents or reduces the frequency, rate or extent of retrograde protein transport, ER to cytosol.
Identifier: GO:1904153
Synonyms: down regulation of protein dislocation from ER; down regulation of retrograde protein transport, endoplasmic reticulum to cytosol; down regulation of retrograde protein transport, ER to cytosol; down-regulation of protein dislocation from ER; down-regulation of retrograde protein transport, endoplasmic reticulum to cytosol; down-regulation of retrograde protein transport, ER to cytosol
Parent terms: is a negative regulation of protein transport; is a regulation of retrograde protein transport, ER to cytosol
Regulates: negatively regulates retrograde protein transport, ER to cytosol
Aspect: biological process
Evidence codes: IBA biological aspect of ancestor; IEA electronic annotation

Genes annotated directly (1):
- SVIP (small VCP interacting protein): involved in, IBA; IEA

Genes annotated directly: involved in, IEA (6):
DERL2, DERL3, OS9, UBE2G2, UBE2J1, YOD1
